BIOCARTA_TOLL_PATHWAY
Homo sapiens, MSigDB C2, Enrichment Map gene sets

Genes (24):
- CHUK (component of inhibitor of nuclear factor kappa B kinase complex)
- EIF2AK2 (eukaryotic translation initiation factor 2 alpha kinase 2)
- FOS (Fos proto-oncogene, AP-1 transcription factor subunit)
- IKBKB (inhibitor of nuclear factor kappa B kinase subunit beta)
- IKBKG (inhibitor of nuclear factor kappa B kinase regulatory subunit gamma)
- JUN (Jun proto-oncogene, AP-1 transcription factor subunit)
- MAP2K3 (mitogen-activated protein kinase kinase 3)
- MAP2K4 (mitogen-activated protein kinase kinase 4)
- MAP2K6 (mitogen-activated protein kinase kinase 6)
- MAP3K1 (mitogen-activated protein kinase kinase kinase 1)
- MAP3K14 (mitogen-activated protein kinase kinase kinase 14)
- MAP3K7 (mitogen-activated protein kinase kinase kinase 7)
- MAPK14 (mitogen-activated protein kinase 14)
- MAPK8 (mitogen-activated protein kinase 8)
- MYD88 (MYD88 innate immune signal transduction adaptor)
- NFKB1 (nuclear factor kappa B subunit 1)
- NFKBIA (NFKB inhibitor alpha)
- PGLYRP1 (peptidoglycan recognition protein 1)
- PPARA (peroxisome proliferator activated receptor alpha)
- RELA (RELA proto-oncogene, NF-kB subunit)
- TAB1 (TGF-beta activated kinase 1 (MAP3K7) binding protein 1)
- TLR3 (toll like receptor 3)
- TLR7 (toll like receptor 7)
- TRAF6 (TNF receptor associated factor 6)
